Organism: Homo sapiens
Source: miEAA, NPInter mature

microRNAs (3):
hsa-miR-362-5p, hsa-miR-7-2-3p, hsa-miR-299-3p

microRNA set: AC079742.4
